# propionyl-CoA metabolic process

Organism: Bos taurus
Source: Gene Ontology annotations
Aspect: biological process
Evidence codes: IEA electronic annotation

The chemical reactions and pathways involving propionyl-CoA.

Genes annotated directly (1):
- NUDT19 (nudix hydrolase 19): involved in, IEA

Further genes annotated to more specific terms (3):
- A0AAA9T4D8
- ACAT1 (acetyl-CoA acetyltransferase 1)
- MMUT (methylmalonyl-CoA mutase)

Identifier: GO:1902858
Synonyms: propionyl-CoA metabolism
Parent terms: is a fatty-acyl-CoA metabolic process
Child terms with annotated genes: propionyl-CoA catabolic process (2); propionyl-CoA biosynthetic process (1)
